Organism: Caenorhabditis elegans
Source: Gene Ontology annotations
Aspect: biological process
Evidence codes: IBA biological aspect of ancestor

Genes annotated directly (1):
- W05B10.4 (Ras-associating domain-containing protein): involved in, IBA

GO term: positive regulation of fibroblast growth factor receptor signaling pathway
Any process that activates or increases the frequency, rate or extent of fibroblast growth factor receptor signaling pathway activity.
Identifier: GO:0045743
Synonyms: positive regulation of FGF receptor signaling pathway; positive regulation of FGF receptor signalling pathway; positive regulation of FGFR signaling pathway; up regulation of fibroblast growth factor receptor signaling pathway; up-regulation of fibroblast growth factor receptor signaling pathway; upregulation of fibroblast growth factor receptor signaling pathway
Parent terms: is a positive regulation of signal transduction; is a regulation of fibroblast growth factor receptor signaling pathway
Regulates: positively regulates fibroblast growth factor receptor signaling pathway
